TSNAX (Homo sapiens): relations recorded in curated interaction databases

TSNAX interacts with ACOX3 (BioGRID) [PMID 35831314]; ACVR1B (IntAct/BioGRID) [PMID 26496610]; ADRM1 (BioGRID) [PMID 35831314]; AGO2 (IntAct/DIP) [PMID 21552258]; AIMP1 (IntAct/BioGRID) [PMID 25416956]; AKAP17A (IntAct/BioGRID) [PMID 26496610]; AKAP9 (HPRD) [PMID 12036294]; AKR1B10 (IntAct/BioGRID) [PMID 26496610]; ANKHD1 (BioGRID) [PMID 35831314]; ARFIP1 (BioGRID) [PMID 22863883]; ASF1B (BioGRID) [PMID 35831314]; ASH2L (BioGRID) [PMID 35831314]; ASXL1 (BioGRID) [PMID 36180891]; ASXL3 (BioGRID) [PMID 36180891]; ATP5PD (IntAct/BioGRID) [PMID 26496610]; BAG6 (IntAct) [PMID 32814053]; BAP1 (IntAct/BioGRID) [PMID 26496610]; BEX3 (IntAct/BioGRID) [PMID 32296183]; BIN1 (IntAct) [PMID 31413325]; BLOC1S5 (IntAct/BioGRID) [PMID 25416956, 32296183]; BOP1 (BioGRID) [PMID 22863883]; C1D (BIND/BioGRID/HPRD) [PMID 11801738]; C1QTNF9 (IntAct/BioGRID) [PMID 26186194, 28514442, 33961781]; C4BPA (IntAct/BioGRID) [PMID 26496610]; C9orf78 (BioGRID) [PMID 35241646].
TSNAX interacts with CAPZA1 (BioGRID) [PMID 35831314]; CAPZB (BioGRID) [PMID 35831314]; CARD9 (IntAct/BioGRID) [PMID 25416956]; CC2D1B (IntAct/BioGRID) [PMID 26496610]; CDK5RAP2 (BioGRID) [PMID 21988832]; CEP128 (IntAct/BioGRID) [PMID 26186194, 26638075, 28514442, 33961781]; CEP68 (IntAct/BioGRID) [PMID 32296183]; CETN2 (IntAct/BioGRID) [PMID 26496610]; CHAT (IntAct) [PMID 32814053]; CKAP4 (BioGRID) [PMID 21988832]; CLEC16A (BioGRID) [PMID 36538041]; COG6 (IntAct/BioGRID) [PMID 32296183]; CREM (IntAct/BioGRID) [PMID 26496610]; CSDE1 (BioGRID) [PMID 35831314]; CUL3 (BioGRID) [PMID 35563538]; DMWD (IntAct/BioGRID) [PMID 19615732]; DNAJB6 (IntAct) [PMID 32814053]; DYNC1H1 (BioGRID) [PMID 35831314]; DYNC1I2 (BioGRID) [PMID 35831314]; DYNC1LI1 (BioGRID) [PMID 35831314]; DYNC1LI2 (BioGRID) [PMID 35831314]; DYNLL1 (IntAct/BioGRID) [PMID 26496610]; ECPAS (IntAct/BioGRID) [PMID 26496610]; EFTUD2 (IntAct/BioGRID) [PMID 26496610, 28515276]; EIF4B (BioGRID) [PMID 35831314].
TSNAX interacts with EIF6 (BioGRID) [PMID 26344197]; EMILIN1 (IntAct/BioGRID) [PMID 32296183]; EVPL (IntAct/BioGRID) [PMID 26496610]; EXOSC7 (IntAct/BioGRID) [PMID 26496610]; FAM133B (IntAct/BioGRID) [PMID 26496610]; FAS (BioGRID) [PMID 34917906]; FBL (BioGRID) [PMID 34079125]; FGFR3 (IntAct) [PMID 32814053]; FSTL1 (BioGRID) [PMID 33961781]; FXR1 (IntAct/BioGRID) [PMID 26496610]; FXR2 (IntAct/BioGRID) [PMID 26496610]; FYN (IntAct/BioGRID) [PMID 26496610]; FZR1 (BioGRID) [PMID 33306668]; GADD45G (IntAct/BioGRID/HPRD) [PMID 16189514, 32296183]; GAR1 (IntAct/BioGRID) [PMID 26496610]; GEMIN5 (BioGRID) [PMID 35831314]; GFAP (IntAct) [PMID 32814053]; GGCT (IntAct/BioGRID) [PMID 26496610]; GLE1 (IntAct) [PMID 32814053]; GOLGA3 (IntAct/BioGRID/HPRD) [PMID 12036294, 26186194, 26496610, 28514442, 33961781]; GPATCH2 (IntAct/BioGRID) [PMID 32296183]; GRIPAP1 (IntAct/BioGRID) [PMID 32296183]; GSN (IntAct) [PMID 32814053]; HEXB (IntAct/BioGRID) [PMID 26496610]; HIRIP3 (BioGRID) [PMID 22863883].
TSNAX interacts with HMGB2 (IntAct/BioGRID) [PMID 32296183]; HNF4A (BIND) [PMID 14988562]; HNRNPF (BioGRID) [PMID 35831314]; HNRNPK (BioGRID) [PMID 35831314]; HNRNPL (BioGRID) [PMID 28611215]; HRAS (IntAct) [PMID 32814053]; HTATIP2 (BioGRID) [PMID 35831314]; IKBKE (IntAct) [PMID 17353931]; IMPDH2 (BioGRID) [PMID 35831314]; IPO5 (BioGRID) [PMID 35831314]; KAT5 (IntAct) [PMID 32814053]; KCNE4 (BioGRID) [PMID 20498229]; KIF14 (IntAct/BioGRID) [PMID 26496610]; KIF24 (IntAct/BioGRID) [PMID 26496610]; KIF2A (IntAct/BioGRID) [PMID 26186194, 26496610, 28514442, 33961781, 34079125]; KIF5B (BioGRID) [PMID 35831314]; KLC1 (BioGRID) [PMID 35831314]; KLC3 (IntAct/BioGRID) [PMID 25416956, 32296183, 33961781]; KLF11 (IntAct) [PMID 32814053]; KRT31 (IntAct/BioGRID) [PMID 32296183]; LACC1 (IntAct/BioGRID) [PMID 26186194, 28514442, 33961781]; LDB2 (IntAct/DIP/BioGRID) [PMID 18330356, 32296183]; LDOC1 (IntAct/BioGRID) [PMID 32296183]; LIN37 (IntAct) [PMID 17531812]; LMO3 (IntAct) [PMID 32814053].
TSNAX interacts with LRRK2 (IntAct) [PMID 31046837]; LYN (IntAct/BioGRID) [PMID 26496610]; LZTS2 (IntAct/BioGRID) [PMID 25416956]; MAK16 (IntAct/BioGRID) [PMID 26496610]; MCM3 (IntAct/BioGRID) [PMID 28514442, 33961781]; MCMBP (BioGRID) [PMID 35831314]; MDM2 (IntAct) [PMID 20195357]; MECOM (BioGRID) [PMID 23858473]; METTL1 (BioGRID) [PMID 26344197]; MLEC (IntAct/BioGRID) [PMID 26496610]; MRE11 (BioGRID) [PMID 35831314]; MRFAP1L1 (IntAct/BioGRID/HPRD) [PMID 16189514]; MRPL38 (IntAct/BioGRID) [PMID 26496610]; MRPS27 (IntAct/BioGRID) [PMID 26496610]; MTCL2 (IntAct/BioGRID) [PMID 26186194, 26496610, 28514442, 32296183, 33961781]; MTRR (IntAct/BioGRID) [PMID 26496610]; NAA15 (BioGRID) [PMID 22863883]; NAA40 (BioGRID) [PMID 33916271]; NCBP1 (BioGRID) [PMID 35831314]; NF2 (IntAct) [PMID 32814053]; NFATC2IP (BioGRID) [PMID 35831314]; NSMCE2 (BioGRID) [PMID 16055714]; NT5DC2 (IntAct/BioGRID) [PMID 26496610]; NTAQ1 (IntAct/BioGRID) [PMID 32296183]; NUF2 (IntAct/BioGRID) [PMID 26496610].
TSNAX interacts with NUMA1 (BioGRID) [PMID 35831314]; NUP58 (IntAct) [PMID 32814053]; ORC4 (IntAct/BioGRID) [PMID 26496610]; OTUB1 (BioGRID) [PMID 35831314]; PARD6B (BioGRID) [PMID 35831314]; PBXIP1 (IntAct/BioGRID/HPRD) [PMID 16189514]; PCNT (IntAct/BioGRID) [PMID 26186194, 28514442, 33961781]; PDCD6 (IntAct/BioGRID) [PMID 26496610]; PDF (IntAct/BioGRID) [PMID 26496610]; PFKL (IntAct/BioGRID) [PMID 26496610]; PFN2 (BioGRID) [PMID 35831314]; PMF1 (IntAct/BioGRID) [PMID 28514442, 32296183, 33961781]; PRDX1 (IntAct/BioGRID) [PMID 26496610]; PRKAR1A (BioGRID) [PMID 35831314]; PRKN (BioGRID) [PMID 35256949]; PRPF18 (IntAct/BioGRID) [PMID 32296183]; PRPF40A (IntAct/BioGRID) [PMID 26496610]; PSMD13 (BioGRID) [PMID 35831314]; PSMD6 (BioGRID) [PMID 35831314]; PSME1 (BioGRID) [PMID 35831314]; PTPN1 (BioGRID) [PMID 35831314]; RALYL (IntAct/BioGRID) [PMID 10688190, 19447967]; RAMAC (IntAct/BioGRID) [PMID 26496610]; RAN (BioGRID) [PMID 35831314]; RBFOX1 (BioGRID) [PMID 26496610].
TSNAX interacts with RBFOX2 (IntAct) [PMID 26496610]; RCC2 (BioGRID) [PMID 35831314]; RECQL4 (BioGRID) [PMID 29229926]; RFC5 (IntAct/BioGRID) [PMID 32296183]; RGPD3 (BioGRID) [PMID 33961781]; RGPD5 (IntAct/BioGRID) [PMID 26186194, 28514442, 33961781]; RGPD6 (IntAct/BioGRID) [PMID 26186194, 28514442, 33961781]; RGPD8 (IntAct/BioGRID) [PMID 26186194, 28514442, 33961781]; RIGI (BioGRID) [PMID 32513696]; RNF20 (IntAct/BioGRID) [PMID 26496610]; RPS14 (BioGRID) [PMID 35831314]; RPS20 (BioGRID) [PMID 35831314]; RPS3 (IntAct/BioGRID) [PMID 26496610]; RRAS2 (IntAct/BioGRID) [PMID 26496610]; SEC24A (BioGRID) [PMID 22863883]; SETDB1 (IntAct) [PMID 32814053]; SHARPIN (BioGRID) [PMID 28775156]; SHTN1 (BioGRID) [PMID 35831314]; SLC16A3 (IntAct/BioGRID) [PMID 26496610]; SMG7 (IntAct/BioGRID) [PMID 26186194, 28514442, 33961781]; SMN1 (IntAct) [PMID 32814053]; SMN2 (IntAct) [PMID 32814053]; SMS (BioGRID) [PMID 35831314]; SMU1 (IntAct/BioGRID) [PMID 26496610]; SNX6 (BioGRID) [PMID 22863883].
TSNAX interacts with SPOUT1 (IntAct/BioGRID) [PMID 26496610]; SPRED1 (IntAct) [PMID 32814053]; SPRED2 (IntAct/BioGRID) [PMID 32296183]; SRSF3 (BioGRID) [PMID 35831314]; STAT1 (BioGRID) [PMID 22863883]; STRAP (IntAct/BioGRID) [PMID 28514442, 33961781]; SUN1 (HPRD) [PMID 12036294]; SYCE2 (IntAct/BioGRID) [PMID 32296183]; SYNCRIP (IntAct/BioGRID) [PMID 26496610]; SYT17 (IntAct/BioGRID) [PMID 32296183]; TAF11 (IntAct/BioGRID) [PMID 26496610]; TAF12 (IntAct/BioGRID) [PMID 26496610]; TCF12 (IntAct/BioGRID) [PMID 25416956, 32296183]; TCF25 (IntAct/BioGRID) [PMID 26496610]; TCP11L1 (IntAct/BioGRID) [PMID 32296183]; TOP3A (BioGRID) [PMID 21466675]; TOP3B (IntAct/BioGRID) [PMID 26496610]; TPD52 (BioGRID) [PMID 26496610]; TRIM14 (BioGRID) [PMID 29053956]; TRIM25 (BioGRID) [PMID 29117863]; TRIM27 (IntAct/BioGRID) [PMID 26496610]; TRIM28 (BioGRID) [PMID 35831314]; TRIM67 (BioGRID) [PMID 36215168]; TSN (BIND/IntAct/DIP/BioGRID/HPRD) [PMID 9013868, 11278549, 11801738, 15919079, 21552258, 22863883 and 8 more]; TSNAXIP1 (HPRD) [PMID 12036294].
TSNAX interacts with TXNL4A (IntAct/BioGRID) [PMID 26496610]; U2AF1 (IntAct/BioGRID) [PMID 26496610]; UBE2I (BioGRID) [PMID 15561718]; UBR7 (BioGRID) [PMID 35831314]; VIRMA (IntAct/BioGRID) [PMID 26496610]; VPS28 (IntAct/BioGRID) [PMID 32296183]; VPS35L (BioGRID) [PMID 35831314]; YAP1 (BioGRID) [PMID 22863883]; YWHAE (IntAct/BioGRID) [PMID 26496610]; YWHAG (IntAct) [PMID 32814053].
TSNAX is affected by magnesium(2+) (IntAct) [PMID 14681455].
TSNAX is in a complex with TSN (IntAct) [PMID 14681455].